Organism: Macaca mulatta
Source: Gene Ontology annotations
Aspect: biological process
Evidence codes: IBA biological aspect of ancestor

Genes annotated directly: involved in, IBA (4):
- ENTPD8 (ectonucleoside triphosphate diphosphohydrolase 8)
- ENTPD3 (ectonucleoside triphosphate diphosphohydrolase 3)
- ENTPD2 (ectonucleoside triphosphate diphosphohydrolase 2)
- ENTPD1 (ectonucleoside triphosphate diphosphohydrolase 1)

Further genes annotated to more specific terms (44):
- ADPGK (ADP dependent glucokinase)
- HKDC1 (hexokinase domain containing 1)
- ENTPD5 (ectonucleoside triphosphate diphosphohydrolase 5)
- ENO3 (enolase 3)
- LOC696959 (phosphoglycerate mutase 1)
- NUDT5 (nudix hydrolase 5)
- AMPD3 (adenosine monophosphate deaminase 3)
- BPGM (bisphosphoglycerate mutase)
- pgi
- UCP2 (uncoupling protein 2)
- PKM (pyruvate kinase M1/2)
- PGAM2 (phosphoglycerate mutase 2)
- PKLR (pyruvate kinase L/R)
- ALDOB (aldolase, fructose-bisphosphate B)
- ENO2 (enolase 2)
- PGAM1 (phosphoglycerate mutase 1)
- PARP6 (poly(ADP-ribose) polymerase family member 6)
- PFKFB2 (6-phosphofructo-2-kinase/fructose-2,6-biphosphatase 2)
- PGK1 (phosphoglycerate kinase 1)
- NT5E (5'-nucleotidase ecto)
- TPI1 (triosephosphate isomerase 1)
- HK3 (hexokinase 3)
- GAPDHS (glyceraldehyde-3-phosphate dehydrogenase, spermatogenic)
- ENO1 (enolase 1)
- PGK2 (phosphoglycerate kinase 2)
- ENO4 (enolase 4)
- PFKL (phosphofructokinase, liver type)
- PFKP (phosphofructokinase, platelet)
- ENTPD7 (ectonucleoside triphosphate diphosphohydrolase 7)
- LOC694593 (enolase 1-like)
- A0A1D5R147
- GAPDH (glyceraldehyde-3-phosphate dehydrogenase)
- ENTPD4 (ectonucleoside triphosphate diphosphohydrolase 4)
- LOC710798 (pyruvate kinase PKM)
- HK2 (hexokinase 2)
- GPI (glucose-6-phosphate isomerase)
- LOC704249 (phosphoglycerate kinase 1 pseudogene)
- PFKM (phosphofructokinase, muscle)
- LOC714548 (phosphoglycerate mutase 1-like)
- NUDT18 (nudix hydrolase 18)
- GCK (glucokinase)
- HK1 (hexokinase 1)
- ALDOC (aldolase, fructose-bisphosphate C)
- ALDOA (aldolase, fructose-bisphosphate A)

GO term: nucleoside diphosphate catabolic process
The chemical reactions and pathways resulting in the breakdown of a nucleoside diphosphate, a compound consisting of a nucleobase linked to a deoxyribose or ribose sugar esterified with diphosphate on the sugar.
Identifier: GO:0009134
Synonyms: nucleoside diphosphate breakdown; nucleoside diphosphate catabolism; nucleoside diphosphate degradation
Parent terms: is a nucleoside diphosphate metabolic process; is a nucleoside phosphate catabolic process
Child terms with annotated genes: purine nucleoside diphosphate catabolic process (41); pyrimidine nucleoside diphosphate catabolic process (3); ribonucleoside diphosphate catabolic process (46)
